Gene list: MED13
Species: Homo sapiens
Database: Harmonizome dataset Pathway Commons Protein-Protein Interactions
Description: mediator complex subunit 13. This gene encodes a component of the mediator complex (also known as TRAP, SMCC, DRIP, or ARC), a transcriptional coactivator complex thought to be required for the expression of almost all genes. The mediator complex is recruited by transcriptional activators or nuclear receptors to induce gene expression, possibly by interacting with RNA polymerase II and promoting the formation of a transcriptional pre-initiation complex. The product of this gene is proposed to form a sub-complex with MED12, cyclin C, and CDK8 that can negatively regulate transactivation by mediator. [provided by RefSeq, Jul 2008] (NCBI Entrez Gene Database, 9969)
Link: http://www.ncbi.nlm.nih.gov/gene/9969
Set type: interacting protein
Association: protein-protein associations from low-throughput or high-throughput protein-protein interaction data
Measurement: association by data aggregation

Genes (539):
DPM1, ENO1, TOR1AIP1, ATAD3B, MTA2, ZNF281, ELL, RSL1D1, TUBA1C, GSPT1, ZBTB9, MED15, LAS1L, MED31, RPL13AP3, POLR2L, ACTN1, SRSF3, MRPS27, NOC4L, MRPS21, MYO1C, SLC3A2, SEC22B, TRAFD1,
SMC4, HSPA1B, SNRPD1, EEF1A2, MED27, MRPL45, COPB2, MED10, RRBP1, IPO4, LONP1, HCFC2, SCN1A, KHDRBS1, PGAM5, RPS9, BRCA1, ATR, PTCD3, RAB4A, MED26, SMTN, SMARCC2, RBMXL2, APMAP,
PRDX3, SCO2, RPL36, AKAP8L, PGRMC2, EDC4, RPS27L, ANAPC2, DNALI1, CCAR1, FTSJ3, CDC5L, PRKRA, CDK19, PRPF31, MED25, KATNAL2, TMED9, PIK3R4, ACTN3, POLR2K, NLRX1, HEATR1, TRMT112, DIMT1,
DHRS7B, RPL23A, TAF5, TAF6, RAB7A, HR, RBM47, PYCR2, RPL3L, PRKAR2A, LMAN2, GOLGA3, RPS24, FDFT1, HERC2, ATP5F1A, RPL17, SUCLA2, GIGYF1, POLR2F, AFF1, EPHX1, ESYT1, NOMO1, CLPB,
YWHAE, RMDN3, ANAPC1, CCNT2, PROSER2, MED29, ACSL1, STT3B, PKP3, POLR2E, TNPO1, MYL6, POLR2J, ATP1A1, PSMD1, RRP12, RPL18A, RPS13, SND1, DDX31, RPLP0, MYBBP1A, POLR2C, ACAD8, ESYT2,
HACD3, PIP, NSDHL, SMN2, SRSF5, RPF2, EIF4A1, RPL36AL, CYB5R3, DDX50, COPG2, NPM1, KPNA2, PRPF19, MED17, CCT4, PPT1, EP300, HP1BP3, GTPBP4, MED19, RPS25, DYNC1I2, PRP4K, SMARCA5,
GPN3, SMC3, MYLK2, CCNC, CHM, MED13L, DDOST, RDH11, MIDEAS, HCFC1, CLCF1, CDC23, EXOC4, STN1, DDX41, COMT, RPN1, TAF10, CGN, TAF7, GNPAT, HADHA, RBM25, AFG3L2, SPTLC2,
NOL8, POLR2H, PABPC3, MED24, HECTD1, ATP1B3, VAT1, TRIP13, CAD, GPAT4, HAX1, ANKFY1, CDK8, ZCCHC10, EPB41L5, GTF3C4, RAB5B, HDAC6, YWHAQ, FIP1L1, XPO5, ATP5PB, RUVBL1, ANAPC5, ZC3H13,
FAF2, NUP93, DNAJA1, FBL, TOMM70, ESR2, DICER1, RAB5C, RPS3, TAF15, CPT1A, MRPL44, RAB8A, SACM1L, RBM43, DYNC1H1, ESR1, SRP68, MED30, LRRC59, HSPD1, MON2, DLGAP4, SIPA1L2, MYO3B,
RTN4, ACSL3, ATP2A2, UBC, DNM2, MED4, SCFD1, SLC25A5, NOLC1, DYNC1LI1, GSN, MED18, ARPC2, LPCAT1, MED6, NAT10, ATP5F1C, LAD1, CMSS1, MED20, THOC6, RBM10, GNL2, VIM, RECQL5,
CYP51A1, GNL3, DNAJB12, YME1L1, CERS1, TBCD, PTGES2, RAB2A, TM9SF4, MSH6, TUBA1B, TARDBP, AIFM1, AP2A1, RNPS1, RPS6, SCCPDH, KANSL3, HSPA1L, LUC7L3, NRIP1, RPL7, PES1, TMPO, MED22,
MRPS5, UBE3C, RPS7, RAB6A, FLNB, ASB2, CTTN, PABPC1L, SSR1, HTATSF1, RPL32, HNRNPF, BRD4, GTF3C1, PPP6C, CNN1, KRI1, MED1, DDX3X, LARP1, ATP5PO, TUBB4B, PSMC6, RALY, TIMM50,
SCAMP3, HM13, ATP5F1B, ATAD3A, FBXW7, HSD17B12, SREBF1, LMBR1, SRSF2, ATG2A, TRIM24, SF3B3, ACTR3, CLPTM1, TUFM, PBRM1, PRDX4, MED14, TCOF1, SRPRB, RPS4X, TADA2A, CLASP2, RAD23B, PRPH,
AGPS, WRNIP1, MED7, NUMA1, RPS16, POLR2I, RANGAP1, RAB14, LMNA, KLHDC2, LYAR, ARL8B, CAPRIN1, VDR, DHCR7, NOP56, SF3A1, AKAP9, QKI, CWC15, RPS18, NUP210, TMEM161A, P4HB, ACTB,
HAUS7, CCT3, RPL14, SLC7A5, DDX21, MED16, XPO1, B3GNT1, TAF4B, SRP72, RTCB, DYNC1LI2, NONO, RBM39, PRKDC, KAT2A, PTOV1, U2SURP, PREPL, HIF1A, TEX10, TRAP1, DHRS7, SLC25A3, ARFGEF1,
MED21, MRPS2, TTN, AHCTF1, LETM1, WDR18, MRPS9, NUP205, GNB3, VCP, RPL29, PELP1, H1-2, SERBP1, TTI1, RDH13, ACSL4, CIP2A, NCLN, POLR2D, APOD, GLUD1, RBM14, LRRC1, GTF3C5,
LRPPRC, CDK9, UBTF, FLNC, DDX39A, YWHAB, FMR1, PIKFYVE, HNRNPM, GFAP, TAF4, NCOA3, SLC7A6, TFRC, YWHAZ, TRRAP, ALDH3A2, AUP1, NDUFS3, MED11, MRPS22, DDB1, MRPS31, TRIP4, CDK11B,
PTPN1, WDR62, PABPC5, AFF4, ELL2, DNTTIP1, ACIN1, ERC1, COPA, UNC45A, FAM120A, CTNNB1, AZGP1, EAF1, HSPA8, BRD8, GOLGA4, POLR2G, SMC1A, GCN1, SIN3A, SPTLC1, STT3A, FANCD2, SUPT3H,
SPRR1B, ARFGEF2, RPL23, CLPX, CCDC106, NOP58, DDX39B, COPB1, HUWE1, CSTF1, HSPA9, NBPF8, CLU, POLR2B, MOGS, PRRC2C, DCD, CCNT1, DNAJA2, CWC27, EMD, SPAG5, MTDH, TAF2, EAF2,
UBR5, MDN1, CLCC1, EEF1A1, TMX1, RFC3, MRPS15, HEATR4, POLR2A, ATP2B4, PNN, RAI14, CDC16, RPS4Y1, IPO8, CPSF6, NIPSNAP1, RPS11, PGRMC1, BICD1, SYNGAP1, DDX52, MED12, MED23, RPL7A,
TOGARAM1, PTBP1, HSPA6, TBC1D15, VAC14, SEC61A1, P3H1, HLA-C, RAB11A, ACAD11, MED8, RPL3, PHGDH, FLG, NCBP1, YWHAG, DDX20, NDUFS2, TAF1, TRIM28, RPAP2, CHD9, GOLGA2, MED28, OSBPL8,
MTX1, PPIG, RPS26, UBB, FAR1, MED9, KPNA4, IPO7, BAG2, RACK1, CANX, GDPD1, BCAP31, TMLHE
